Sjogren's Syndrome
Homo sapiens, Comparative Toxicogenomics Database

Identifier: MESH:D012859

Marker or mechanism genes (13):
- DGKQ (diacylglycerol kinase theta): PMID 24097067
- FCGR2A (Fc gamma receptor IIa): PMID 24097067
- GTF2I (general transcription factor IIi): PMID 24097066
- IL12A (interleukin 12A): PMID 24097067
- IRAK1BP1 (interleukin 1 receptor associated kinase 1 binding protein 1): PMID 24097067
- ITSN2 (intersectin 2): PMID 24097067
- NCF1 (neutrophil cytosolic factor 1): PMID 28135245
- PHIP (PHIP subunit of CUL4-Ring ligase complex): PMID 24097067
- PRDM1 (PR/SET domain 1): PMID 24097067
- PTTG1 (PTTG1 regulator of sister chromatid separation, securin): PMID 24097067
- STAT4 (signal transducer and activator of transcription 4): PMID 24097066, 24097067
- TNFAIP3 (TNF alpha induced protein 3): PMID 24097066, 24097067
- TNIP1 (TNFAIP3 interacting protein 1): PMID 24097067
